# Deep crypt secretory cell, Intestine

Organism: Mus musculus
Source: CellMarker 2.0
Tissue: Intestine
Condition: normal

Marker genes (1):
- Reg4 (regenerating islet-derived family, member 4): experiment (PMID 33306673)

Papers: Distinct populations of crypt-associated fibroblasts act as signaling hubs to control colon homeostasis. PLoS biology 2020 (PMID 33306673)
